Transcription factor: ZNF280D (zinc finger protein 280D)
Species: Homo sapiens
Database: ChEA3, ARCHS4 co-expression library
Content: the 300 genes whose expression follows the factor's most closely across public RNA-seq samples

Co-expressed genes (300):
INTU, FRK, ADAM32, CFAP69, RPAP2, CCDC122, FAM228B, TMEM212, HTN1, FBXO15, MIPOL1, TIGD1, CLN5, WDPCP, FSIP2, ASB3, KIAA1328, WTIP, CCDC125, ADAMTSL3, SHISA9, KCNV1, ODF2L, CCDC169, NXNL2,
ASTN2, ATP9B, SULT1B1, TMEM182, ZSCAN30, MYLK3, B4GALNT2, ACOT11, CCDC144A, SRD5A1, ZNF471, CYSLTR1, GADL1, CYP46A1, ABCA9, PCDHA4, ZNF37A, SFT2D2, AKR1B15, SPATA6L, MCF2L2, NEDD4, ZNF37BP, TRAPPC3L, FGF13,
SZT2, EPPIN, SPTLC3, TEX9, TPH2, BLOC1S6, ASPA, TTC7B, ZNF670-ZNF695, KCNB1, TCAF2, GPR137C, FCRL5, IGFL4, ZNF519, RPA3, REXO1L1P, ATP10B, EFCAB6, DDHD1, CFAP54, UGGT2, ORC4, PUS7L, INO80C,
CAPS2, FAM221A, MPV17L, OLA1P3, ANKRD36BP2, KCNE4, APOL4, HNRNPA1P54, ZNF562, HELB, TMEM45A, POTEC, LDHAL6CP, HTRA4, STK33, UNC80, MYORG, GALR1, ABCC9, MORC4, ANKRD20A3P, EFHC1, MBD5, RASEF, KIR3DX1,
PEAK1, GRAMD4P3, CCDC30, CCDC144BP, POU5F2, CA5A, CYB5R5, ZNF891, WHAMMP3, TCTN1, DELEC1, GSTO2, HLA-DQA1, DMAC2L, ATXN3, ZDHHC15, ZNF445, PKD1L2, PARP15, SERF1A, TMC2, RPS6KA5, ZBTB8B, CCDC90B, KPNA5,
DYNAP, TOGARAM2, ERVW-1, SHPRH, AGO3, HTN3, DNAJC10, TBC1D32, EYS, ACBD7, TTC34, KYNU, CYB5R4, EFCAB12, ZNF382, REV3L, MAGI2, GLIPR1L2, MGAT4C, ALPK1, METTL21A, ZNF793, LHFPL5, GK5, SLC35E3,
AP4S1, N4BP2L2, SLFN12L, PRDM5, VPS13B, CYP3A5, U2AF2, OPHN1, SLC14A2, FAM47E, ZNF431, XRCC2, RILPL1, C2CD3, ZNF506, DPY19L2P2, SHC4, MAB21L3, BAZ2B, ARMC8, ZNF480, LCLAT1, XAF1, ANKRD20A8P, WFDC1,
ZNF26, SLC22A25, MTO1, CDKL5, SZRD1, ZNF780A, ASB4, RDH16, HLA-L, ZNF774, CFLAR, TRMT9B, EPB41L4A, CSPG4P12, ANKRD20A19P, ANKRD36, OR11A1, EFCAB3, PGBD2, USP33, CNKSR3, EIF5A, FER, GSG1, GTF2IRD2,
SCART1, PPIAL4G, RAB35, KIAA2012, NPFFR1, TMEM192, CA5B, GNRHR2, TRIM73, PPP5D1P, ZNF713, LRRC57, RGPD5, OR7D2, NACC1, TSLIG3C, HCAR1, PLEKHA5, KIF6, NEGR1, USP8, ZBTB37, TCEANC2, PPIP5K2, FOXL2NB,
LRRC59, RAB1B, NPAP1, NOS1, ALG11, TBC1D8B, ABCA6, SDF4, TCF23, ANKLE1, HYKK, YKT6, XKR9, GTF2IP7, RPL8, LRIG2, APH1A, RPL29, KLF8, ARHGAP28, PATE4, CFL1, TRAF7, SLC9A4, AK9,
ZNF621, CFAP92, SLC25A16, GYG2P1, PRPF19, CECR7, SLC27A5, TRIM28, GABPB2, UPF1, FAM227A, ARL17A, GNB2, GANAB, ZNF8, ARID1B, TEX35, DCDC1, ZNF556, PGM5P2, PES1, NAPG, HDGF, SLC35A3, TLCD2,
GLB1L3, PRKCSH, CNTNAP3B, TMED9, RAB5C, SCAI, NELFB, HNRNPAB, MDM4, KCNC4, ZNF483, EIF4G1, KLRD1, CHD9, UBN2, AKAP9, LINC02210, BAG6, ARHGDIA, ZNF264, SLC1A6, HOOK3, AHCY, LMNB2, ADCY2
